Organism: Drosophila melanogaster
Source: FlyBase phenotype annotations (phenotypic class, or the anatomical structure affected)

Genes whose perturbation gives this phenotype (2):
- wg (wingless): wg<unspecified>; wg<hs.PN> PMID:8608866
- Ubx (Ultrabithorax): Ubx<HC71-1.HC166D.Del.Rec> (increased number) PMID:10952896

Further genes annotated to more specific terms (25):
ac, al, Antp, Appl, aux, Brd, chic, dsh, H, klu, Lim1, N, neur, nub, ovo, Pc, pnr, pyd, qm, Ras64B, sc, sca, Scr, TER94, Uba1

Phenotype: mesothoracic pleurum
Any pleurum (FBbt:00004553) that is part of some mesothoracic segment (FBbt:00000018).
Identifier: FBbt:00004591
Parent terms: is a pleurum; part of adult ventral external mesothorax
Child terms with annotated genes: mesothoracic epimeron (1); pleural wing process (3); mesothoracic episternum (24); mesothoracic cleft (1)
